Organism: Homo sapiens
Source: Harmonizome
Cell type markers across various tissues from human and mouse scRNA-seq

IKZF2, TNFRSF18, TNFRSF4 (Regulatory T(Treg) cell_Thymus_Mouse; Regulatory T(Treg) cell cell from Thymus tissue from Mouse (CL_0000815) (CellMarker))
CXCR6, ICOS, IL2RA, IL7R (Regulatory T(Treg) cell_Endometrium_Human; Regulatory T(Treg) cell cell from Endometrium tissue from Human (CL_0000815) (CellMarker))
CCR4, CD28, CD38, ENTPD1, ICOS, PDCD1 (TolDC-induced regulatory T cell_Peripheral blood_Human; TolDC-induced regulatory T cell cell from Peripheral blood tissue from Human (CellMarker))
CD4, CD8A, FOXP3, IL2RA (Regulatory T(Treg) cell_Pancreas_Human; Regulatory T(Treg) cell cell from Pancreas tissue from Human (CL_0000815) (CellMarker))
CTLA4, FOXP3, IL2RA, IZUMO1R, SELL, TNFRSF9 (Regulatory T (Treg) cell_Spleen_Mouse; Regulatory T (Treg) cell cell from Spleen tissue from Mouse (CL_0000815) (CellMarker))
BSG, CD19, CD38 (GrB+ Regulatory B cell_Breast_Human; GrB+ Regulatory B cell cell from Breast tissue from Human (CellMarker))
FOXP3, IL2RA, KLRG1 (Effector regulatory T(eTreg) cell_Heart_Mouse; Effector regulatory T(eTreg) cell cell from Heart tissue from Mouse (CellMarker))
FOXP3 (Regulatory T(Treg) cell_Vocal cord_Human; Regulatory T(Treg) cell cell from Vocal cord tissue from Human (CL_0000815) (CellMarker))
MS4A1 (PD-L1+ Regulatory B cell_Skin_Human; PD-L1+ Regulatory B cell cell from Skin tissue from Human (CellMarker))
AREG, CD83, FOXP3, IL10, IL2RA (Regulatory T(Treg) cell_Small intestine_Mouse; Regulatory T(Treg) cell cell from Small intestine tissue from Mouse (CL_0000815) (CellMarker))
CD4, IL2RA (Activated CD25+ regulatory T cell_Peripheral blood_Human; Activated CD25+ regulatory T cell cell from Peripheral blood tissue from Human (CellMarker))
IZUMO1R, TCF7, TRBC2 (Regulatory T (Treg) cell_Blood_Mouse; Regulatory T (Treg) cell cell from Blood tissue from Mouse (CL_0000815) (CellMarker))
IL10, IL1R1, IL23R (Regulatory T(Treg) cell_Gut_Human; Regulatory T(Treg) cell cell from Gut tissue from Human (CL_0000815) (CellMarker))
CD4, FOXP3, IL2RA, IL7R (Induced regulatory T (Treg) cell_Peripheral blood_Human; Induced regulatory T (Treg) cell cell from Peripheral blood tissue from Human (CL_0000902) (CellMarker))
CTLA4 (Regulatory T(Treg) cell_Gut_Mouse; Regulatory T(Treg) cell cell from Gut tissue from Mouse (CL_0000815) (CellMarker))
FOXP3 (Regulatory T(Treg) cell_Lymphoid tissue_Human; Regulatory T(Treg) cell cell from Lymphoid tissue tissue from Human (CL_0000815) (CellMarker))
BSG, CD19, CD38 (GrB+ Regulatory B cell_Intestine_Human; GrB+ Regulatory B cell cell from Intestine tissue from Human (CellMarker))
CD163, MRC1, SELENOP (Regulatory M2-like Macrophage_Skin_Mouse; Regulatory M2-like Macrophage cell from Skin tissue from Mouse (CellMarker))
CCR4, CD4, IL2RA (Activated regulatory T cell_Blood_Human; Activated regulatory T cell cell from Blood tissue from Human (CellMarker))
CD4, FOXP3, IL2RA (Regulatory T(Treg) cell_Bronchoalveolar lavage_Human; Regulatory T(Treg) cell cell from Bronchoalveolar lavage tissue from Human (CL_0000815) (CellMarker))
CD4, CTLA4, FOXP3, TNFRSF18 (Regulatory T(Treg) cell_Heart_Mouse; Regulatory T(Treg) cell cell from Heart tissue from Mouse (CL_0000815) (CellMarker))
CD4, FOXP3, GMNN, IL2RA, TIGIT, TNFRSF4 (Regulatory CD4+ T cell_Undefined_Human; Regulatory CD4+ T cell cell from Undefined tissue from Human (CL_0000815) (CellMarker))
CD19, IL10, IL2RA, TFRC (Regulatory B(Breg) cell_Peripheral blood_Human; Regulatory B(Breg) cell cell from Peripheral blood tissue from Human (CL_0000969) (CellMarker))
CD38, CD5 (TIM-1+ Regulatory B cell_Liver_Human; TIM-1+ Regulatory B cell cell from Liver tissue from Human (CellMarker))
CD4, FOXP3 (Regulatory T (Treg) cell_Thymus_Human; Regulatory T (Treg) cell cell from Thymus tissue from Human (CellMarker))
IZUMO1R, KLF2 (Central memory regulatory T(cTreg) cell_Undefined_Mouse; Central memory regulatory T(cTreg) cell cell from Undefined tissue from Mouse (CellMarker))
CD3E, IL2RA (CD4+CD25+ regulatory T cell_Lymphoid tissue_Mouse; CD4+CD25+ regulatory T cell cell from Lymphoid tissue tissue from Mouse (CL_0000792) (CellMarker))
CD1D, CD5 (Regulatory B(Breg) cell_Pancreas_Human; Regulatory B(Breg) cell cell from Pancreas tissue from Human (CL_0000969) (CellMarker))
CD19, CD24, CD27, CD38, IL10 (Regulatory B(Breg) cell_Blood_Human; Regulatory B(Breg) cell cell from Blood tissue from Human (CL_0000969) (CellMarker))
IL2RA (Regulatory T(Treg) cell_Arthrosis_Human; Regulatory T(Treg) cell cell from Arthrosis tissue from Human (CL_0000815) (CellMarker))

Collection: CellMarker Gene-Cell Type Associations
